muscular dystrophy-dystroglycanopathy
Rattus norvegicus, Alliance of Genome Resources disease annotations

A congenital muscular dystrophy characterized by muscular dystrophy resulting from defective glycosylation of dystroglycan.

Identifier: DOID:0112374
Synonyms: CMD due to dystroglycanopathy; congenital muscular dystrophy due to dystroglycanopathy; MDDG
Parent terms: is a congenital muscular dystrophy
Child terms with annotated genes: autosomal recessive limb-girdle muscular dystrophy type 2P (1); congenital muscular dystrophy-dystroglycanopathy type A (14); muscular dystrophy-dystroglycanopathy type B (11); muscular dystrophy-dystroglycanopathy type C12 (1); muscular dystrophy-dystroglycanopathy type C8 (1)
Evidence codes: IEA electronic annotation

Associated genes (4):
- Gmppb (GDP-mannose pyrophosphorylase B): implicated via orthology, IEA based on GMPPB (Hsa)
- Pomt2 (protein-O-mannosyltransferase 2): implicated via orthology, IEA based on tw (Dme)
- Pomt1 (protein-O-mannosyltransferase 1): implicated via orthology, IEA based on pomt1 (Dre), rt (Dme)
- Dag1 (dystroglycan 1): implicated via orthology, IEA based on Dg (Dme)

Further genes annotated to more specific terms (12):
B3galnt2 B4gat1 Crppa Dpm3 Fkrp Fktn Inpp5k Large1 Pomgnt1 Pomgnt2 Pomk Rxylt1
